Set: PMC6961210-mmc4.xlsx-Prostate DOWN-Gene Symbol
Species: Homo sapiens
Database: Enrichr library Rummagene signatures
Study: PMC6961210
Set type: gene sets mined from supplementary tables of open-access papers
Resource: https://rummagene.com/

Labelled down (332):
CBFA2T2, CBX8, KCNAB3, PI15, MDP1, IQCC, FCSK, ASTN2, SGSM2, MAP3K12, DUSP28, CCDC40, CERS4, GRHL2, OGFOD2, GRB10, HOXB13, HEMK1, PDE9A, TBX6, SLC16A11, RLN1, CPNE4, ACBD4, PLEKHS1,
NPDC1, HID1, DHFR, SPIRE2, PHLDB3, BRICD5, EIF4EBP3, CIAO3, HOXA13, IQANK1, TMEM234, PLPP5, NEFH, ANO7, MBLAC1, FBXL22, RHPN1, KLHDC9, ABHD16A, CHRNA2, CDK10, C2CD4D, LTO1, SCUBE2, LRRC56,
EBF4, ABCB8, PPP1R3E, WDR73, LIN37, NEK8, GGT3P, MSMB, WASH3P, MAGIX, CASTOR1, TTLL3, NTN5, FOXA1, ACP3, VIPR1, HES1, RECQL5, FOLH1B, CCDC159, ZNF446, CTRL, TGM4, STEAP1B, PIP5KL1,
NPEPL1, SFXN2, TMPRSS2, CCDC78, TRPM4, CCDC57, FAM3B, ASIC3, GGT1, TMEM184A, NWD1, CFAP69, GLB1L2, ACADL, PJVK, EGFL8, ZFP41, SHROOM1, RNF43, WASH2P, POMT1, MTERF2, ARHGAP6, SPATA25, ABCC10,
AMACR, CEACAM19, BRF1, GLB1L3, ALKBH6, ANKRD16, RBBP8NL, TRIM45, SLC15A2, TMEFF2, MC1R, TRIM68, GTF2IRD2B, NHLRC1, SLC25A35, TSPAN1, SEMG1, ZNF784, PSPN, CD177, SLC22A3, ACP6, SLC44A4, EME2, DNLZ,
ZNF23, MYO5C, CNKSR1, ZNF696, DMAP1, SERPINB11, IQCN, AIDA, ECHDC2, TMEM80, KLK1, STYK1, DHFR2, SAMD13, MRNIP, TNK1, PRICKLE4, PTGES3L-AARSD1, GDPGP1, PEX10, WBP1, ELAPOR1, TRPV6, TMED6, PLA2G4D,
COX20, SLC9A2, FAM174B, PHF12, WASH4P, SETMAR, TTC32, PRSS53, MIPOL1, GREB1, RGL2, CREB3L4, RNF224, AZGP1, ACTG2, CAPN12, TEDC1, ANXA9, JMJD7, SLC16A8, KRTCAP3, WFIKKN1, MTHFSD, GSTT1, LMF1,
TMEM134, ZNF692, DCDC2B, RLN2, SHF, PRRG2, NOXA1, ARHGEF38, RAB26, PYROXD2, GGT2P, BOLA1, C1QTNF6, TTC6, SDR39U1, RWDD2A, DRC4, ZNF688, ARFGEF3, APBB3, MTG1, CCDC24, AARSD1, FSCN2, MKRN2OS,
MNMIP1, C1QTNF9, SETD6, PHYKPL, ACSM1, UVSSA, TLCD1, FAM47E-STBD1, SEMG2, ZNF653, MLPH, SPACA6, CCDC17, SLC26A1, PMEPA1, SPSB3, ZNF250, STEAP1, KLK15, PILRB, GCNT2, SPDEF, FBXL8, ZNF709, USP43,
P2RX2, LENG9, PEX11G, ZBTB42, CUX2, C1QTNF9B, SLC10A5, CASZ1, GGTLC3, PNPLA7, FAM47E, ESRP2, ACTL10, BCDIN3D, KCNMB1, METTL27, BMPR1B, RABL2B, SLC30A4, CLBA1, DDT, HSF4, CCDC183, MADCAM1, GGTLC2,
GSTO2, TMC4, WNK4, TRPM8, KLK4, DBP, ZNF827, PRKD1, GJC3, SIM2, DNASE1, ZNF880, SPSB2, CDK3, NPY, CDH26, MAML3, GIPR, LMAN1L, GPS2, CWH43, PCBD2, GGTLC1, FBF1, TRIM41,
SLC45A3, PRPF40B, OR51E2, STX19, OR51E1, STK36, GSTZ1, UPK3A, HEXIM1, DCST2, SERTM2, TEX22, RABL2A, ZNF846, DDTL, POLM, EYA2, KAZALD1, RAD9A, LLGL2, ENDOV, WASHC1, NEIL1, DALRD3, ALOX15B,
RBM4, RPS6KL1, DNASE1L2, ZNF839, ZNF7, CCDC154, RTEL1, PDE11A, B3GALT4, TRIM52, NKX3-1, PRR22, L3MBTL1, FAAH, FOLH1, MZF1, GTF2IRD2, SORD, ARHGEF19, MTCP1, ANKS3, WDR5B, NUDT17, KDM8, WASH6P,
PTGER1, UFSP1, ZGLP1, CACNA1D, RDH11, LRRC75B, STEAP2
